Organism: Homo sapiens
Source: Harmonizome dataset DISEASES Text-mining Gene-Disease Association Evidence Scores
Set type: disease
Association: gene-disease associations from automated text-mining of biomedical literature
Measurement: association by text-mining

Genes (133):
CACNA1A, ATP1A2, SCN1A, KCNK18, NOTCH3, NOTCH4, MTHFR, CLNK, KCNG4, PRRT2, CACNA1E, DNAH8, SCN3A, KCNAB3, CALCA, KCNN3, DRD2, SCN8A, SLC6A4, PRDM16, KCNS3, P2RX3, TRPM8, CACNB4, GOLPH3,
ITPK1, HTR2C, KCNK12, ATP1A4, MAVS, CACNA1C, HCRTR2, ATP1A3, NR0B1, TREX1, GJD2, F5, MPHOSPH9, KCNB2, SLC24A4, SLC24A3, ATP2C2, KCNJ9, SCN9A, MTHFD1, MID1, TBX15, ZNF266, DBH, MAOA,
HTR2B, DRD4, ACE, NMT1, HRAS, PRAMEF6, STX1A, HCRT, ESR2, ATP11A, CACNB2, SLC6A3, CASQ1, PEX2, SLC5A4, SRRM2, MTRR, PNKD, TRPV1, TRPV3, MTR, SCN5A, NPS, NRIP1, EDNRA,
CYP19A1, GRIK4, ANK3, DRD3, GRIA3, CLCN2, RNASE2, INSR, ARX, PNMA1, MRS2, MYO5A, HPSE2, SLC5A8, PRKCSH, KCNK2, CD3E, DRD5, ASL, KCNQ3, CACNA1F, F2, MGAM, EDNRB, ASIC1,
ATP13A2, CACNA1G, KCNE2, PANX1, PF4, DRD1, ARHGEF12, SCN2A, HTR1A, KCNJ5, GABRB3, TAC1, NPY, ROCK2, NDUFS2, SLC4A4, ATP1A1, CASK, KCNA1, NHLRC1, NOVA2, KCNJ10, CAV2, ASPA, CASQ2,
LGI1, GNAQ, KCNJ1, GNE, RPS19, ARG1, SCN4A, SLC1A3

Gene list: migraine with aura
A migraine characterized by migraine headache which is preceded or accompanied by a transient focal neurological phenomenon. (Human Disease Ontology, DOID_10024)
